GO Cellular Component Annotations 2015
Organism: Homo sapiens
Source: Harmonizome

ECT2, KIF23, RACGAP1 (centralspindlin complex; A heterotetrameric protein complex playing a key role in the formation of the central spindle in mitosis. Made up of two molecules each of a mitotic kinesin (ZEN-4 in Caenorhabditis elegans or MKLP1 in mammals) and of two molecules each of a GTPase activating protein (GAP) factor (CYK-4 in Caenorhabditis elegans or MgcRacGAP in mammals). (Gene Ontology, GO_0097149))
ASXL1, BAP1 (pr-dub complex; A multimeric protein complex that removes monoubiquitin from histone H2A. In Drosophila and mammals, the core of the complex is composed of Calypso/BAP1 and Asx/ASXL1, respectively. (Gene Ontology, GO_0035517))
CIAO1, CIAO2B, MMS19, CIAO3 (cia complex; The cytosolic iron-sulfur protein assembly (CIA) complex mediates the incorporation of iron-sulfur clusters into apoproteins involved in DNA metabolism and genomic integrity. (Gene Ontology, GO_0097361))
MCUB, MCU, MICU1, MICU2, SMDT1 (uniplex complex; A calcium channel complex in the mitochondrial inner membrane capable of highly-selective calcium channel activity. Its components include the EF-hand-containing proteins mitochondrial calcium uptake 1 (MICU1) and MICU2, the pore-forming subunit mitochondrial calcium uniporter (MCU) and its paralog MCUb, and the MCU regulator EMRE. (Gene Ontology, GO_1990246))
ATXN7L3, ENY2 (dubm complex; A protein complex that forms part of SAGA-type complexes SAGA and SLIK, and mediates deubiquitination of histone H2B. In S. cerevisiae, the DUBm consists of the proteins Ubp8p, Sgf11p, Sus1p, and Sgf73p. (Gene Ontology, GO_0071819))
CCNH (tfiik complex; A transcription factor complex that forms part of the holo TFIIH complex. In Saccharomyces/human, TFIIK contains Ccl1p/Cyclin H, Tfb3p/MAT1 and Kin2p/CDK7. (Gene Ontology, GO_0070985))
ACIN1, RNPS1, SAP18 (asap complex; A protein complex involved in regulation of mRNA processing and apoptosis. It binds to RNA in a sequence-independent manner and is recruited to the EJC prior to or during the splicing process. In humans the core proteins are RNPS1, SAP18 and ACIN1. (Gene Ontology, GO_0061574))
PKDCC (plasmodesma; A fine cytoplasmic channel, found in all higher plants, that connects the cytoplasm of one cell to that of an adjacent cell. (Gene Ontology, GO_0009506))
GYS2 (ectoplasm; Granule free cytoplasm, lying immediately below the plasma membrane. (Gene Ontology, GO_0043265))
IMP3, IMP4, MPHOSPH10 (mpp10 complex; A protein complex that forms a subcomplex of the 90S preribosome. In S. cerevisiae, it is composed of Mpp10p, Imp3p and Imp4p. (Gene Ontology, GO_0034457))
BOP1, PES1, WDR12 (pebow complex; A protein complex that is involved in coordinating ribosome biogenesis with cell cycle progression. In human, it is composed of Pes1, Bop1, and WDR12; in Saccharomyces the proteins are known as Nop7p, Erb1 and Ytm1 respectively. (Gene Ontology, GO_0070545))
CECR2, SMARCA1 (cerf complex; An ISWI complex that contains an ATPase subunit of the ISWI family (specifically SNF2L in mammals, which contain two ISWI homologs) and a CECR2 homolog. In mammals, CERF is involved in regulation of transcription from RNA polymerase II promoters. (Gene Ontology, GO_0090537))
ING2, NFYA, NFYB, NFYC (ccaat-binding factor complex; A heteromeric transcription factor complex that binds to the CCAAT-box upstream of promoters; in Saccharomyces it activates the transcription of genes in response to growth in a nonfermentable carbon source; consists of four known subunits: HAP2, HAP3, HAP4 and HAP5. (Gene Ontology, GO_0016602))
RSF1, SMARCA5 (rsf complex; An ISWI complex that contains an ATPase subunit of the ISWI family (SNF2H in mammals) and an RSF1 homolog. It mediates nucleosome deposition and generates regularly spaced nucleosome arrays. In mammals, RSF is involved in regulation of transcription from RNA polymerase II promoters). (Gene Ontology, GO_0031213))
NELFA, NELFB, NELFCD, NELFE (nelf complex; A complex of five proteins, designated NELF-A, -B, -C, -D, and -E in human, that can physically associate with RNP polymerase II to induce transcriptional pausing. (Gene Ontology, GO_0032021))
LIN52 (drm complex; A transcriptional repressor complex that contains the lin-9, lin-35, lin-37, lin-52, lin-53, lin-5is involved in 4-, dpl-1 and efl-1 proteins, and is involved in cell fate specification. (Gene Ontology, GO_0070176))
BUD13 (res complex; A protein complex that is required for efficient splicing, and prevents leakage of unspliced pre-mRNAs from the nucleus (named for pre-mRNA REtention and Splicing). In Saccharomyces, the complex consists of Ist3p, Bud13p, and Pml1p. (Gene Ontology, GO_0070274))
NAA20, NAT16 (natb complex; A conserved complex that catalyzes the transfer of an acetyl group to the N-terminal residue of a protein acceptor molecule that has a Met-Glu, Met-Asp, Met-Asn, or Met-Met N-terminus. In Saccharomyces the complex includes Nat3p and Mdm20p. (Gene Ontology, GO_0031416))
NEURL2, RBX1, ELOC, USP33 (vcb complex; A protein complex that possesses ubiquitin ligase activity; the complex is usually pentameric; for example, in mammals the subunits are pVHL, elongin B, elongin C, cullin-2 (Cul2), and Rbx1. (Gene Ontology, GO_0030891))
CAPN10, FAM20A, NPY, OLFM1, TEX14, ZNF35 (cell; The basic structural and functional unit of all organisms. Includes the plasma membrane and any external encapsulating structures such as the cell wall and cell envelope. (Gene Ontology, GO_0005623))
BAZ1A (acf complex; An ISWI complex that contains an ATPase subunit of the ISWI family (SNF2H in mammals, Isw2 in S. cerevisiae), an ACF1 homolog, and generally no other subunits, though Xenopus is an exception with a third non-conserved subunit. ACF plays roles in regulation of RNA polymerase II transcription and in DNA replication and repair. (Gene Ontology, GO_0016590))
AKTIP, FHIP1B, HOOK1, HOOK2, HOOK3 (fhf complex; A protein complex that is composed of AKTIP/FTS, FAM160A2/p107FHIP, and one or more members of the Hook family of proteins, HOOK1, HOOK2, and HOOK3. The complex is thought to promote vesicle trafficking and/or fusion, and associates with the homotypic vesicular sorting complex (the HOPS complex). (Gene Ontology, GO_0070695))
NAA30, NAA35, NAA38 (natc complex; A conserved complex that catalyzes the transfer of an acetyl group to the N-terminal residue of a protein acceptor molecule that has a Met-Ile, Met-Leu, Met-Trp, or Met-Phe N-terminus. In Saccharomyces the complex includes Mak3p, Mak10p, and Mak31p. (Gene Ontology, GO_0031417))
CETN2, RAD23B, XPC (xpc complex; A nucleotide-excision repair complex that is involved in damage sensing during global genome nucleotide excision repair (GG-NER). It is part of the pre-incision (or initial recognition) complex bound to sites of DNA damage. In human, it is composed of XPC, RAD23B and CETN2. (Gene Ontology, GO_0071942))
CDC45 (nuclear pre-replicative complex; A protein-DNA complex assembled at eukaryotic DNA replication origins during late mitosis and G1, allowing the origin to become competent, or 'licensed', for replication. The complex normally includes the origin recognition complex (ORC), Cdc6, Cdt1 and the MiniChromosome Maintenance (Mcm2-7) proteins. (Gene Ontology, GO_0005656))
KAT8, MSL1, MSL2, MSL3 (msl complex; A histone acetyltransferase complex that catalyzes the acetylation of a histone H4 lysine residue at position 16. In human, it contains the catalytic subunit MOF, and MSL1, MSL2 and MSL3. (Gene Ontology, GO_0072487))
CCAR2, ZNF326 (dbird complex; A protein complex that associates with mRNP particles and RNA polymerase II and is proposed to integrate transcript elongation with the regulation of alternative splicing. In humans it is composed of the proteins KIAA1967/DBC1 and ZNF326/ZIRD. (Gene Ontology, GO_0044609))
CCDC8, CUL7, FBXW8, OBSL1 (3m complex; A protein complex, at least composed of CUL7, CCDC8 and OBSL1, that is required for maintaining microtubule and genome integrity. (Gene Ontology, GO_1990393))
NOL6, RRP7A (curi complex; A protein complex that is involved in the transcription of ribosomal genes. In Saccharomyces this complex consists of Ckb2p, Utp22p, Rrp7p and Ifh1p. (Gene Ontology, GO_0032545))
CASP8, NOC4L, NOP14 (noc complex; Any of several heterodimers containing one or two Noc proteins, associated with preribosomal complexes; involved in ribosome biogenesis. (Gene Ontology, GO_0030689))
